# negative regulation of angiogenesis

Organism: Danio rerio
Source: ZFIN single-gene phenotypes, by affected structure or process
Aspect: biological process

Any process that stops, prevents, or reduces the frequency, rate or extent of angiogenesis.

Genes whose perturbation gives this phenotype (1):
- utp15 (UTP15 small subunit processome component): (increased occurrence) utp15<la1908/la1908>; la116Tg ZDB-PUB-111011-36

Identifier: GO:0016525
Synonyms: down regulation of angiogenesis; down-regulation of angiogenesis; downregulation of angiogenesis
Parent terms: is a regulation of angiogenesis; is a negative regulation of blood vessel morphogenesis
Regulates: negatively regulates angiogenesis
